ClinVar Gene-Phenotype Associations
Organism: Homo sapiens
Source: Harmonizome
SNP-phenotype associations curated by ClinVar users from various sources

Tyrosinase-negative oculocutaneous albinism: TYR
  Oculocutaneous albinism type 1A (OCA1A) is the most severe form of OCA (see this term), where no melanin is produced, and is characterized by white hair and skin, blue, fully translucent irises, nystagmus and misrouting of the optic nerves. (Orphanet Rare Disease Ontology, Orphanet_79431)
Partial albinism: KIT
  Absence of melanin pigment in various areas, which is found at birth and is permanent. The lesions are known as leucoderma and are often found on the face, trunk, or limbs. (Human Phenotype Ontology, HP_0007443)
Tyrosinase-positive oculocutaneous albinism: OCA2
Ateleiotic dwarfism: BRCA2, GH1, XRCC4
Osteogenesis imperfecta type 8: P3H1
Asphyxiating thoracic dystrophy 4: TTC21B
Normokalemic periodic paralysis, potassium-sensitive: SCN4A
Mutilating keratoderma: GJB2
Multicentric osteolysis nephropathy: MAFB
Occult macular dystrophy: RP1L1
  A macular degeneration that is characterized by a central cone dysfunction leading to a loss of vision with a normal fundus and normal fluorescein angiography findings. (Human Disease Ontology, DOID_0050578)
Cryptorchidism, unilateral or bilateral: INSL3, RXFP2
Nephrogenic diabetes insipidus: AVPR2
  An impaired renal function disease characterized by a complete or partial resistance of the kidneys to vasopressin (ADH). (Human Disease Ontology, DOID_12387)
Macular dystrophy, vitelliform, 4: IMPG1
Skin/hair/eye pigmentation, variation in, 11: TYRP1
Metachromatic leukodystrophy, late infantile: ARSA
Fleck corneal dystrophy: PIKFYVE
  Fleck corneal dystrophy (FCD) is a rare generally asymptomatic form of stromal corneal dystrophy (see this term) characterized by multiple asymptomatic, non-progressive opacities disseminated throughout the corneal stroma with no effect on visual acuity. (Orphanet Rare Disease Ontology, Orphanet_98970)
Minicore myopathy with external ophthalmoplegia: RYR1
Ring dermoid of cornea: PITX2
Dilated cardiomyopathy 1JJ: LAMA4
Myasthenia, limb-girdle, with tubular aggregates: GFPT1
Anophthalmos with limb anomalies: SMOC1
Reis-Bucklers' corneal dystrophy: TGFBI
Pituitary dependent hypercortisolism: AIP
Cataract, nuclear total: WFS1
Progressive sclerosing poliodystrophy: POLG
KERATOSIS PALMOPLANTARIS STRIATA II: DSP
Dilated cardiomyopathy 1A: LMNA
Dilated cardiomyopathy 1E: SCN5A
Epilepsy, progressive myoclonic 3: KCTD7
Bietti crystalline corneoretinal dystrophy: CYP4V2
  OMIM mapping confirmed by DO. [SN]. (Human Disease Ontology, DOID_0050664)
